# response to calcium ion

Organism: Mus musculus
Source: miEAA, miRPathDB GO Biological process mature

microRNAs (1):
mmu-miR-16-5p
